# Intervertebral space narrowing

Organism: Homo sapiens
Source: Human Phenotype Ontology gene annotations

Decreased height of the intervertebral disk.

Genes with this phenotype in their diseases (10):
- FLNB (filamin B): Spondylocarpotarsal synostosis (ORPHA:3275, frequent)
- RPS6KA3 (ribosomal protein S6 kinase A3): Coffin-Lowry syndrome (OMIM:303600)
- COL9A1 (collagen type IX alpha 1 chain): Stickler syndrome, type 4 (OMIM:614134, 1/3)
- COL2A1 (collagen type II alpha 1 chain): Spondylometaphyseal dysplasia, 'corner fracture' type (ORPHA:93315, occasional); spondyloepiphyseal dysplasia with metatarsal shortening (OMIM:609162)
- BPNT2 (3'(2'), 5'-bisphosphate nucleotidase 2): chondrodysplasia with joint dislocations, gPAPP type (OMIM:614078, 2/4)
- MYH3 (myosin heavy chain 3): Spondylocarpotarsal synostosis (ORPHA:3275, frequent)
- TRAPPC2 (trafficking protein particle complex subunit 2): Spondyloepiphyseal dysplasia tarda (ORPHA:93284, frequent)
- LTBP3 (latent transforming growth factor beta binding protein 3): brachyolmia-amelogenesis imperfecta syndrome (OMIM:601216)
- CHST3 (carbohydrate sulfotransferase 3): CHST3-related skeletal dysplasia (ORPHA:263463, very frequent); spondyloepiphyseal dysplasia with congenital joint dislocations (OMIM:143095, 9/9)
- FN1 (fibronectin 1): Spondylometaphyseal dysplasia, 'corner fracture' type (ORPHA:93315, occasional)

Further genes annotated to more specific terms (3):
- MT-ATP8 (mitochondrially encoded ATP synthase 8)
- MT-TL1 (mitochondrially encoded tRNA leucine 1 (UUA/G))
- RRM2B (ribonucleotide reductase regulatory TP53 inducible subunit M2B)

Identifier: HP:0002945
Synonyms: Narrow intervertebral disc spaces; Narrow intervertebral disk spaces; Narrow intervertebral spaces
Parent terms: is a Abnormal intervertebral disk morphology
Child terms with annotated genes: Progressive intervertebral space narrowing (3)
